termination of RNA polymerase II transcription, poly(A)-coupled
Saccharomyces cerevisiae S288C, Gene Ontology annotations

An RNA polymerase II transcription termination process in which cleavage and polyadenylylation of the mRNA 3' end are coupled to transcription termination.

Identifier: GO:0030846
Parent terms: is a termination of RNA polymerase II transcription
Aspect: biological process
Evidence codes: IBA biological aspect of ancestor; IMP mutant phenotype; IPI physical interaction; NAS non-traceable author statement

Genes annotated directly (18):
- CFT1 (cleavage/polyadenylation factor CFT1): involved in, NAS PMID:12819204
- CFT2 (cleavage polyadenylation factor subunit CFT2): involved in, NAS PMID:12819204
- FIP1 (cleavage polyadenylation factor subunit FIP1): involved in, NAS PMID:12819204
- GLC7 (type 1 serine/threonine-protein phosphatase catalytic subunit GLC7): involved in, NAS PMID:12819204
- MPE1 (cleavage polyadenylation factor subunit MPE1): involved in, NAS PMID:12819204
- PAP1 (polynucleotide adenylyltransferase PAP1): involved in, NAS PMID:12819204
- PCF11 (Pcf11p): involved in, IMP PMID:12819204; IBA
- PFS2 (cleavage polyadenylation factor subunit PFS2): involved in, NAS PMID:12819204
- PTA1 (RNA-processing protein PTA1): involved in, IPI with ComplexPortal:CPX-1053 PMID:12819204; NAS PMID:12819204
- PTI1 (cleavage polyadenylation factor subunit PTI1): involved in, NAS PMID:12819204
- RAI1 (decapping nuclease): involved in, IMP PMID:15565157
- RAT1 (ssRNA exonuclease RAT1): involved in, IMP PMID:15565157
- REF2 (RNA-processing protein REF2): involved in, IMP PMID:12819204; NAS PMID:12819204
- SSU72 (RNA polymerase II subunit A C-terminal domain phosphatase): involved in, IMP PMID:12819204; NAS PMID:12819204; IMP PMID:12944462
- SWD2 (WD-repeat containing protein SWD2): involved in, NAS PMID:12819204
- SYC1 (cleavage polyadenylation factor subunit SYC1): involved in, NAS PMID:12819204
- YSH1 (cleavage polyadenylation factor subunit YSH1): involved in, NAS PMID:12819204
- YTH1 (cleavage polyadenylation factor RNA-binding subunit YTH1): involved in, NAS PMID:12819204

Complexes and other annotated entities (1):
- Cleavage and polyadenylation specificity factor complex: involved in, NAS PMID:12819204
